Organism: Homo sapiens
Source: miEAA, miRTarBase mature

microRNAs (17):
- hsa-miR-125a-5p
- hsa-miR-155-5p
- hsa-miR-190a-3p
- hsa-miR-223-5p
- hsa-miR-296-3p
- hsa-miR-297
- hsa-miR-3713
- hsa-miR-3924
- hsa-miR-4642
- hsa-miR-4711-5p
- hsa-miR-4740-3p
- hsa-miR-5011-5p
- hsa-miR-511-3p
- hsa-miR-567
- hsa-miR-574-5p
- hsa-miR-6083
- hsa-miR-6867-5p

microRNA set: OSBPL9
